# TOR2

Organism: Saccharomyces cerevisiae
Source: YeastEnrichr library PPI Hubs BioGRID 2018
Set type: interaction partners of the named gene

Genes (91):
- ALK2 (protein kinase ALK2)
- AVO1 (Avo1p)
- AVO2 (Avo2p)
- BCK1 (mitogen-activated protein kinase kinase kinase BCK1)
- BEM2 (GTPase-activating protein BEM2)
- BIT61 (Bit61p)
- CCR4 (CCR4-NOT core exoribonuclease subunit CCR4)
- CCT8 (chaperonin-containing T-complex subunit CCT8)
- CDC14 (phosphoprotein phosphatase CDC14)
- CDC24 (Rho family guanine nucleotide exchange factor CDC24)
- CDC33 (translation initiation factor eIF4E)
- CHS1 (chitin synthase CHS1)
- CTR1 (high-affinity Cu transporter CTR1)
- DHH1 (DExD/H-box ATP-dependent RNA helicase DHH1)
- DNF2 (aminophospholipid-translocating P4-type ATPase DNF2)
- ECM33 (Ecm33p)
- ENA1 (Na(+)/Li(+)-exporting P-type ATPase ENA1)
- ENA2 (Na(+)-exporting P-type ATPase ENA2)
- ENA5 (putative Na(+)-exporting P-type ATPase ENA5)
- FBP1 (fructose 1,6-bisphosphate 1-phosphatase)
- FKS1 (1,3-beta-D-glucan synthase)
- FMP48 (protein kinase FMP48)
- FPR1 (peptidylprolyl isomerase FPR1)
- FRE1 (ferric/cupric-chelate reductase)
- GAS1 (1,3-beta-glucanosyltransferase GAS1)
- GAS3 (putative 1,3-beta-glucanosyltransferase)
- GAS5 (1,3-beta-glucanosyltransferase)
- GIS2 (mRNA-binding translational activator GIS2)
- GLC7 (type 1 serine/threonine-protein phosphatase catalytic subunit GLC7)
- GLN3 (nitrogen-responsive transcriptional regulator GLN3)
- GSC2 (1,3-beta-glucan synthase GSC2)
- GYP5 (GTPase-activating protein GYP5)
- HEK2 (Hek2p)
- HXT1 (hexose transporter HXT1)
- HXT2 (hexose transporter HXT2)
- HXT3 (hexose transporter HXT3)
- HXT4 (hexose transporter HXT4)
- HXT5 (hexose transporter HXT5)
- HXT6 (hexose transporter HXT6)
- HXT7 (hexose transporter HXT7)
- KOG1 (ubiquitin-binding TORC1 subunit KOG1)
- LAS17 (actin-binding protein LAS17)
- LSM1 (Lsm1p)
- LST8 (TOR complex subunit LST8)
- MIH1 (putative tyrosine protein phosphatase MIH1)
- MKS1 (Mks1p)
- MRH1 (Mrh1p)
- MYO2 (myosin 2)
- NCE102 (Nce102p)
- NNK1 (protein kinase NNK1)
- NPR1 (serine/threonine protein kinase NPR1)
- PKC1 (protein kinase C)
- PLC1 (phosphatidylinositol phospholipase C)
- PMA1 (H(+)-exporting P2-type ATPase PMA1)
- PPH21 (phosphoprotein phosphatase 2A catalytic subunit PPH21)
- PTR2 (Ptr2p)
- RHO1 (Rho family GTPase RHO1)
- RIO2 (protein kinase RIO2)
- RPN12 (proteasome regulatory particle lid subunit RPN12)
- RSP5 (NEDD4 family E3 ubiquitin-protein ligase)
- RVS161 (amphiphysin-like protein RVS161)
- SAC6 (fimbrin)
- SHE4 (She4p)
- SHO1 (osmosensor SHO1)
- SIT4 (type 2A-related serine/threonine-protein phosphatase SIT4)
- SLA2 (Sla2p)
- SLG1 (Slg1p)
- SLM1 (phosphatidylinositol 4,5-bisphosphate-binding protein)
- SLM2 (phosphatidylinositol 4,5-bisphosphate-binding protein)
- SLT2 (mitogen-activated serine/threonine-protein kinase SLT2)
- SNQ2 (ATP-binding cassette transporter SNQ2)
- SRO7 (Rab GTPase-binding protein SRO7)
- SRV2 (adenylate cyclase-binding protein)
- SSO2 (syntaxin)
- STE2 (alpha-factor pheromone receptor STE2)
- SUR7 (Sur7p)
- TAP42 (Tap42p)
- TCO89 (Tco89p)
- TOR1 (phosphatidylinositol kinase-related protein kinase TOR1)
- TOR2 (phosphatidylinositol kinase-related protein kinase TOR2)
- TPD3 (protein phosphatase 2A structural subunit TPD3)
- TPO3 (spermine transporter)
- TSC11 (TORC2 complex subunit TSC11)
- URE2 (glutathione peroxidase)
- UTR2 (chitin transglycosylase UTR2)
- VAM6 (Vam6p)
- VPS8 (CORVET complex membrane-binding subunit VPS8)
- VTS1 (Vts1p)
- YOR1 (ATP-binding cassette transporter YOR1)
- YPK1 (serine/threonine protein kinase YPK1)
- YPK2 (putative protein kinase YPK2)
